Organism: Homo sapiens
Source: Enrichr library CellMarker 2024
Set type: marker genes of a cell type
Resource: http://bio-bigdata.hrbmu.edu.cn/CellMarker/

Genes (9):
ALAS2 CA1 HBA1 HBA2 HBB HBD HBM SLC25A37 SLC4A1

Gene list: Erythroid Lineage Cell Spleen Human
